Structure: crystal cell primordium
Species: Drosophila melanogaster
Database: Alliance of Genome Resources curated wild-type expression
Description: A(n) primordium that develops into some crystal cell.
Identifier: FBbt:00017007
Synonyms: P1 Crys
Parent terms: is a developing embryonic structure; is a circulatory system primordium; is a head mesoderm derivative; part of embryonic hemocyte primordium

Genes expressed here (23):
- CG31431 (uncharacterized protein): (embryonic stage 9, RNA in situ); (embryonic stage 10, RNA in situ)
- CG8036 (uncharacterized protein): (embryonic stage 9, RNA in situ); (embryonic stage 10, RNA in situ)
- CG8745 (uncharacterized protein): (embryonic stage 10, RNA in situ); (embryonic stage 9, RNA in situ)
- crq (croquemort): (embryonic stage 9, RNA in situ); (embryonic stage 10, RNA in situ)
- cv-d (crossveinless d): (embryonic stage 9, RNA in situ); (embryonic stage 10, RNA in situ)
- Fer2LCH (Ferritin 2 light chain homologue): (embryonic stage 10, RNA in situ); (embryonic stage 9, RNA in situ)
- gb (genderblind): (embryonic stage 10, RNA in situ); (embryonic stage 9, RNA in situ)
- gt (giant): (embryonic stage 10, RNA in situ); (embryonic stage 9, RNA in situ)
- Ilp4 (Insulin-like peptide 4): (embryonic stage 9, RNA in situ); (embryonic stage 10, RNA in situ)
- Kaz-m1 (Kazal-type protease inhibitor m1): (embryonic stage 9, RNA in situ); (embryonic stage 10, RNA in situ)
- lz (lozenge): (embryonic stage 11, in situ reporter) PMID:21386906; (embryonic stage 10, RNA in situ); 6 more
- MESR3 (Misexpression suppressor of ras 3): (embryonic stage 10, RNA in situ); (embryonic stage 9, RNA in situ)
- moody (moody): (embryonic stage 10, RNA in situ); (embryonic stage 9, RNA in situ)
- nemy (no extended memory): (embryonic stage 9, RNA in situ); (embryonic stage 10, RNA in situ)
- Pfrx (6-phosphofructo-2-kinase): (embryonic stage 10, RNA in situ); (embryonic stage 9, RNA in situ)
- Pxn (Peroxidasin): (embryonic stage 10, RNA in situ); (embryonic stage 9, RNA in situ)
- scf (supercoiling factor): (embryonic stage 10, RNA in situ); (embryonic stage 9, RNA in situ)
- shep (alan shepard): (embryonic stage 10, RNA in situ); (embryonic stage 9, RNA in situ)
- slp1 (sloppy paired 1): (embryonic stage 9, RNA in situ); (embryonic stage 10, RNA in situ)
- srp (serpent): (embryonic stage 10, RNA in situ); (embryonic stage 9, RNA in situ)
- Ugt317A1 (UDP-glycosyltransferase family 317 member A1): (embryonic stage 10, RNA in situ); (embryonic stage 9, RNA in situ)
- Ugt37D1 (UDP-glycosyltransferase family 37 member D1): (embryonic stage 10, RNA in situ); (embryonic stage 9, RNA in situ)
- yki (yorkie): (third instar larval stage, immunohistochemistry) PMID:25454586
